familial partial lipodystrophy
Homo sapiens, Harmonizome dataset DISEASES Text-mining Gene-Disease Association Evidence Scores

A lipodystrophy characterized by abnormal subcutaneous adipose tissue distribution beginning in late childhood or early adult life. (Human Disease Ontology, DOID_0050440)

Set type: disease
Association: gene-disease associations from automated text-mining of biomedical literature
Measurement: association by text-mining

Genes (50):
LMNA, EMD, BSCL2, CIDEC, AGPAT2, PPARG, ZMPSTE24, LMNB2, LEP, PSMB8, PLIN1, AKT2, CAVIN1, SREBF1, BANF1, FNTA, LMNB1, LBR, CHURC1, YIPF2, HRAS, CAV1, HGS, RXRG, INS,
RECQL5, SLC2A4, ICMT, DIO3, EXOSC4, NUP153, MRTFA, DIO2, PCSK1, PPOX, SLC16A2, MYOG, CRABP2, AGL, ENPP1, CAPN10, INSR, ADRB3, RETN, RANBP1, THRB, MC4R, CAPN3, RBP4, FKTN
